Pathway: ramipril pharmacodynamics pathway
Species: Homo sapiens
Database: Rat Genome Database Pathway Ontology annotations
Description: The pathway of ramipril-target interaction and of the biochemical or physiological responses to drug. The drug is an ACE inhibitor used for the treatment of hypertension and also for other cardiovascular and kidney diseases. Genetic variations can cause differences in the response of the organism to the drug.
Identifier: PW:0001712
Parent terms: is a ACE inhibitor pharmacodynamics pathway; is a ramipril drug pathway
Evidence codes: EXP inferred from experiment

Genes annotated directly: EXP from SMPDB (4):
ACE, AGTR1, REN, AGT
